GO term: autophagic cell death
Species: Macaca mulatta
Database: Gene Ontology annotations
Description: A form of programmed cell death that is accompanied by the formation of autophagosomes. Autophagic cell death is characterized by lack of chromatin condensation and massive vacuolization of the cytoplasm, with little or no uptake by phagocytic cells.
Identifier: GO:0048102
Synonyms: programmed cell death by macroautophagy
Parent terms: is a programmed cell death
Aspect: biological process
Evidence codes: IEA electronic annotation

Genes annotated directly: involved in, IEA (4):
- TP53INP1 (tumor protein p53 inducible nuclear protein 1)
- CDKN1B (cyclin dependent kinase inhibitor 1B)
- SH3GLB1 (SH3 domain containing GRB2 like, endophilin B1)
- CDKN2D (cyclin dependent kinase inhibitor 2D)
